Alphatrevirus phiK: curated Gene Ontology annotations
Source: UniProt-GOA
Evidence codes: ISS sequence or structural similarity

host cell cytoplasm (cellular component, GO:0030430)
- B (Internal scaffolding protein B): located in, ISS
- D (External scaffolding protein D): located in, ISS
- J (DNA-binding protein J): located in, ISS
